Organism: Homo sapiens
Source: miEAA, miRPathDB GO Biological process mature

microRNAs (5):
hsa-miR-202-3p, hsa-miR-224-5p, hsa-miR-34c-5p, hsa-miR-4720-3p, hsa-miR-4804-3p

microRNA set: response to magnesium ion
